# CENPO

Organism: Homo sapiens
Source: miEAA, NPInter mature

microRNAs (66):
hsa-miR-106a-3p, hsa-miR-106b-3p, hsa-miR-1207-3p, hsa-miR-1291, hsa-miR-1299, hsa-miR-130a-3p, hsa-miR-130b-3p, hsa-miR-146a-3p, hsa-miR-146b-3p, hsa-miR-146b-5p, hsa-miR-149-3p, hsa-miR-152-3p, hsa-miR-16-2-3p, hsa-miR-17-3p, hsa-miR-1909-3p, hsa-miR-195-3p, hsa-miR-199b-5p, hsa-miR-19a-3p, hsa-miR-19b-1-5p, hsa-miR-204-3p, hsa-miR-205-3p, hsa-miR-20a-3p, hsa-miR-20b-3p, hsa-miR-211-3p, hsa-miR-22-3p,
hsa-miR-221-3p, hsa-miR-301a-3p, hsa-miR-301b-3p, hsa-miR-302a-3p, hsa-miR-302b-3p, hsa-miR-302d-3p, hsa-miR-302e, hsa-miR-3167, hsa-miR-3182, hsa-miR-3184-3p, hsa-miR-328-3p, hsa-miR-3666, hsa-miR-372-3p, hsa-miR-373-3p, hsa-miR-375-3p, hsa-miR-376a-3p, hsa-miR-376b-3p, hsa-miR-423-5p, hsa-miR-4295, hsa-miR-433-3p, hsa-miR-454-3p, hsa-miR-488-3p, hsa-miR-519a-3p, hsa-miR-519b-3p, hsa-miR-519c-3p,
hsa-miR-519d-3p, hsa-miR-520a-5p, hsa-miR-520b-3p, hsa-miR-520c-3p, hsa-miR-520d-5p, hsa-miR-520e-3p, hsa-miR-526b-3p, hsa-miR-573, hsa-miR-574-3p, hsa-miR-579-3p, hsa-miR-589-3p, hsa-miR-663b, hsa-miR-6884-5p, hsa-miR-7153-5p, hsa-miR-876-5p, hsa-miR-93-3p
